Organism: Mus musculus
Source: DIANA-TarBase v9

Targets supported by HITS-CLIP (2):
- Vps54 (VPS54 GARP complex subunit)
- Zfp292 (zinc finger protein 292)

microRNA: mmu-miR-880-3p
